Organism: Homo sapiens
Source: ChEA3 tissue library, ovary
Content: genes co-expressed with the factor in samples of this tissue

Co-expressed genes (300):
ZNF835, NUP35, MYOCD, SLC6A3, RP5-828K20.1, UTY, DSTNP4, RP11-261C10.8, GAPDHP75, CTD-2057J6.2, AC112198.1, RAC1P6, CNOT7P2, RP11-206P5.1, DEFA10P, SNRPD1, OR10AB1P, ALOX12P1, IGBP1P3, RP11-277I20.3, RBM22P1, RP11-635O16.1, NAT8B, NOC2LP2, RPL23AP93,
ENO1P3, GJD4, LETM2, RP11-96L14.7, AC009274.6, TNPO1P3, FSAF1, FOXR2, SUGT1P2, AC005255.6, ACE3P, OR7E101P, IGBP1P5, LILRB5, MRPL48P1, ENO1P2, ABCB10P1, OSTCP1, RHOT1P1, KRT18P57, MSNP1, ITK, DYNC2LI1, COL6A4P2, EIF4A1P8,
VN1R1, CTB-167G5.6, OR51G2, MTCO1P25, NYX, TERB1, ZNF544, CFL1P2, RP11-497H16.5, FRMPD1, TTC23, SERF1A, RP11-357K9.2, CCDC116, TMEM78, SPATA3, HMGB1P27, MRLN, RP11-611L7.2, DUX4L51, MSS51, RPL23AP32, FSCB, LINC03042, RFT1,
HNRNPA1P68, NPAP1P2, FAM90A27P, LMX1A, RPL23AP34, RP11-561O4.1, TMEM253, AC074141.1, SPATA7, CT45A11P, KIF4B, KDSR, CUZD1, RP11-578O24.2, ZNF676, RP11-700P18.1, AGBL2, ASCC1, PRAMEF2, SEC14L6, TRIM5, RCC2P7, GJD2, CWH43, EIF4A1P9,
CATIP, PLEKHD1, BCO2, RP11-227D13.2, AC013410.1, RP1-140J1.4, ZNF549, TRIM7, NCR3, FDPSP8, SAYSD1, NDUFA5P11, AC024560.3, RP11-567O18.1, HMGB3P8, CENPIP1, PSAPL1, AC011242.5, PCBD2, PALM2AKAP2, CLEC7A, MAPK8, RPS20P33, CFAP69, FDPSP5,
DHRS1, NFE2, AL049794.1, KRT8P12, KRT18P37, CEP57L1, RP11-234A1.1, FAM47E, MYO15A, NODAL, TNPO1P2, TBX6, IL17RD, VPS33A, CTC-539A10.7, RP11-454F8.2, BPIFA3, PCDHB1, KYAT3, CCDC170, GABRA2, FDPSP1, CLIC4P1, RPL17P50, FHIT,
RP11-175P13.3, ZNF773, RP4-775C13.1, NIM1K, CALHM5, PPP1R14BP2, AP1S3, ZP4, MAN1C1, CEP41, HSH2D, ZNF620, MTCO1P55, QRSL1P3, POFUT3, MFAP1, RP11-20L24.1, PHKB, EYS, RALGPS1, DUSP28, CA14, ZNF711, CD8B2, SLITRK5,
GPALPP1, TCF23, AC009060.2, AC111200.2, GLIPR1L2, TAS2R3, SLC25A45, OR2AT4, PSPN, RNF39, PGBD3, TSPO2, C4orf36, VN2R3P, ALG9, ZSCAN12, LILRA2, RP11-38O23.4, SYN3, NMNAT1, SLC4A1, ZNF625-ZNF20, ZNF174, THAP6, RP11-44M6.3,
KCNG4, MTND5P11, TMPRSS11BNL, TUBB8P7, AL365202.1, PRR23C, FAM9C, IFNG, NBPF3, CICP27, TPTEP1, CRIPTO, TAS2R43, ANKS4B, KBTBD4, PKMP2, FAR2P2, AF111168.1, ZBTB25, LYPD5, IDO2, AC113404.1, RP11-354K4.1, HVCN1, EGFLAM,
CDC73, APOBEC3D, HCG27, ERCC8, SEPTIN10P1, HEMK1, FPGT-TNNI3K, GPR65, CELF5, PGAM1P11, RP11-530N7.2, RP5-994D16.11, KRT8P1, SLC19A4P, TPM3P7, CDHR4, SRSF6, ZIM3, PTPN18, ZNF70, NIPA2P1, KIR2DL1, RASGRF1, PDXDC2P, REPS2,
MNS1, RPS2P52, APELA, ADAMTS17, UBE2D1, DYNAP, VMAC, ZNF66, ZNF28, POMZP3, CT45A2, ZNF532, FRMD1, PEX5L, CTD-2262B20.1, CACNA1D, RBM5, SLIRP-OT1, RP11-169L17.3, FAM177A1, PHTF1, BNIP3P41, POU2F3, SLC47A2, C13orf42,
INSC, DET1, RP1-232L22__B.1, ZNF385D, NUBPL, BCL7B, PCCA, RP11-480G7.2, ALG14, RAB12, CACNG8, ACSBG1, DNTTIP2, ZNF385C, CKAP2L, WDR19, STMND1, SAG, RPP14, SIRPB2, CTSW, MSANTD2, RP1-164F3.8, KLHL2, NUFIP1P1

Transcription factor: ZNF669 (zinc finger protein 669)
